nephrotic syndrome type 2
Xenopus laevis, Alliance of Genome Resources disease annotations

A familial nephrotic syndrome characterized by steroid resistance and childhood onset of proteinuria, hypoalbuminemia, hyperlipidemia, and edema that has material basis in homozygous or compound heterozygous mutation in the NPHS2 gene encoding podocin on chromosome 1q25-q31.

Identifier: DOID:0080379
Synonyms: NPHS2; NPHS2-related condition; SRN1; steroid-resistant nephrotic syndrome; steroid-resistant nephrotic syndrome, autosomal recessive; steroid-resistant nephrotic syndrome, familial idiopathic
Parent terms: is a autosomal recessive disease; is a focal segmental glomerulosclerosis; is a familial nephrotic syndrome
Evidence codes: IEA electronic annotation

Associated genes (11):
- anxa5.L (annexin A5 L homeolog): marker via orthology, IEA based on ANXA5 (Hsa)
- anxa5.S (annexin A5 S homeolog): marker via orthology, IEA based on ANXA5 (Hsa)
- nphs2.L (NPHS2 podocin L homeolog): implicated via orthology, IEA based on NPHS2 (Hsa)
- nphs2.S (NPHS2 podocin S homeolog): implicated via orthology, IEA based on NPHS2 (Hsa)
- nr3c1.L (nuclear receptor subfamily 3 group C member 1 L homeolog): marker via orthology, IEA based on NR3C1 (Hsa)
- nr3c1.S (nuclear receptor subfamily 3 group C member 1 S homeolog): marker via orthology, IEA based on NR3C1 (Hsa)
- pla2g7.L (phospholipase A2 group VII L homeolog): implicated via orthology, IEA based on PLA2G7 (Hsa)
- plce1.L (phospholipase C epsilon 1 L homeolog): implicated via orthology, IEA based on PLCE1 (Hsa)
- plce1.S (phospholipase C epsilon 1 S homeolog): implicated via orthology, IEA based on PLCE1 (Hsa)
- trpc6.L (transient receptor potential cation channel, subfamily C, member 6 L homeolog): implicated via orthology, IEA based on TRPC6 (Hsa)
- trpc6.S (transient receptor potential cation channel, subfamily C, member 6 S homeolog): implicated via orthology, IEA based on TRPC6 (Hsa)
